glycerol-3-phosphate metabolic process
Saccharomyces cerevisiae S288C, Gene Ontology annotations

The chemical reactions and pathways involving glycerol-3-phosphate, a phosphoric monoester of glycerol.

Identifier: GO:0006072
Synonyms: glycerol-3-phosphate metabolism
Parent terms: is a alditol phosphate metabolic process
Child terms with annotated genes: glycerol-3-phosphate biosynthetic process (1); glycerol-3-phosphate catabolic process (2)
Aspect: biological process
Evidence codes: IBA biological aspect of ancestor; IEA electronic annotation

Genes annotated directly (4):
- GPD1 (glycerol-3-phosphate dehydrogenase (NAD(+)) GPD1): involved in, IEA; IBA
- GPD2 (glycerol-3-phosphate dehydrogenase (NAD(+)) GPD2): involved in, IEA; IBA
- GUT1 (glycerol kinase): involved in, IEA
- GUT2 (glycerol-3-phosphate dehydrogenase): involved in, IEA; IBA
